Organism: Caenorhabditis elegans
Source: WormEnrichr library GO Cellular Component 2018
Set type: genes annotated to a Gene Ontology cellular component

Genes (22):
bmk-1, klp-6, klp-16, nud-2, vab-8, klc-2, klp-7, zen-4, klp-18, klp-19, klp-15, klp-17, klp-20, klp-12, klp-13, osm-3, klp-4, klp-3, kca-1, klp-11, unc-116, unc-104

Set: kinesin complex (GO:0005871)
